Organism: Homo sapiens
Source: miEAA, miRTarBase mature

microRNAs (12):
hsa-miR-1226-3p hsa-miR-155-5p hsa-miR-192-5p hsa-miR-215-5p hsa-miR-29b-2-5p hsa-miR-4311 hsa-miR-515-5p hsa-miR-519d-5p hsa-miR-519e-5p hsa-miR-5695 hsa-miR-629-3p hsa-miR-634

microRNA set: ZNF248
